OR5M11 (Homo sapiens): relations recorded in curated interaction databases

OR5M11 interacts with CLPTM1 (BioGRID) [PMID 33961781]; RPSA2 (BioGRID) [PMID 33961781].